Organism: Drosophila melanogaster
Source: FlyEnrichr library KEGG 2019
Set type: genes taking part in a curated pathway

Genes (24):
Ald1, Ald2, CG12398, CG13369, CG17010, CG5103, CG7140, CG8036, CG9886, Dera, fbp, Gld, Pfk, Pgd, Pgi, Pgls, Pgm1, Pgm2a, Pgm2b, Prps, Rpe, Rpi, Taldo, Zw

Set: Pentose phosphate pathway
